Organism: Rattus norvegicus
Source: miEAA, miRWalk GO mature

microRNAs (5):
rno-miR-1-3p rno-miR-133a-3p rno-miR-26b-5p rno-miR-290 rno-miR-543-5p

microRNA set: GO0032947 protein complex scaffold
